response to odorant
Mus musculus, Gene Ontology annotations

Any process that results in a change in state or activity of a cell or an organism (in terms of movement, secretion, enzyme production, gene expression, etc.) as a result of an odorant stimulus. An odorant is any substance capable of stimulating the sense of smell.

Identifier: GO:1990834
Parent terms: is a response to chemical
Aspect: biological process
Evidence codes: IBA biological aspect of ancestor; IEA electronic annotation; IMP mutant phenotype

Genes annotated directly (4):
- Cfap69 (cilia and flagella associated protein 69): involved in, IMP PMID:28495971; IBA
- Slc24a4 (solute carrier family 24 (sodium/potassium/calcium exchanger), member 4): involved in, IMP (occurs in olfactory epithelial cell) PMID:28053034
- Cntnap2 (contactin associated protein-like 2): involved in, IMP (part of vocalization behavior) PMID:26273832; IMP PMID:26647347; IMP (part of neuronal action potential; part of social behavior; occurs in prefrontal cortex) PMID:31768051
- Cngb1 (cyclic nucleotide gated channel beta 1): involved in, IMP (occurs in olfactory epithelial cell) PMID:28053034

Genes annotated directly: involved in, IEA (4):
Fgf13 Ctsh Hspa8 Mmp14
